# spliceosomal complex assembly

Organism: Sus scrofa
Source: Gene Ontology annotations
Aspect: biological process
Evidence codes: IBA biological aspect of ancestor; IEA electronic annotation

The aggregation, arrangement and bonding together of a spliceosomal complex, a ribonucleoprotein apparatus that catalyzes nuclear mRNA splicing via transesterification reactions.

Genes annotated directly (4):
- CRNKL1 (crooked neck pre-mRNA splicing factor 1): involved in, IBA; IEA
- SCAF11 (SR-related CTD associated factor 11): involved in, IBA; IEA
- SF3B1 (splicing factor 3b subunit 1): involved in, IEA; IBA
- USP39 (ubiquitin specific peptidase 39): involved in, IEA; IBA

Genes annotated directly: involved in, IEA (10):
- A0A4X1VF91
- PRPF19 (pre-mRNA processing factor 19)
- RSRP1 (arginine and serine rich protein 1)
- NCBP1 (nuclear cap binding protein subunit 1)
- GCFC2 (GC-rich sequence DNA-binding factor 2)
- RBM5 (RNA binding motif protein 5)
- SRPK2 (SRSF protein kinase 2)
- GEMIN6 (gem nuclear organelle associated protein 6)
- ZRSR2 (zinc finger CCCH-type, RNA binding motif and serine/arginine rich 2)
- GEMIN2 (gem nuclear organelle associated protein 2)

Genes annotated directly: involved in, IBA (4):
- U2AF2 (U2 small nuclear RNA auxiliary factor 2)
- SRPK1 (SRSF protein kinase 1)
- SRPK3 (SRSF protein kinase 3)
- A0A8W4FLF1

Further genes annotated to more specific terms (29):
SF3A1, A0A8W4F6S3, DDX42, PSIP1, SRSF12, KHDC4, SF3A2, SF3A3, SNRPC, ISY1, Sus scrofa (pig) U2 spliceosomal RNA (multiple genes), Sus scrofa (pig) U1 spliceosomal RNA (multiple genes), HTATSF1, SRSF10, YTHDC1, SETX, LUC7L2, SRSF1, SFSWAP, CELF6, LUC7L, A0A8W4FMA1, LUC7L3, PRPF39, CELF5,
CELF4, PUF60, SLU7, A0A287AVU1

Identifier: GO:0000245
Parent terms: is a protein-RNA complex assembly; part of mRNA splicing, via spliceosome
Child terms with annotated genes: mRNA branch site recognition (1); mRNA splice site recognition (23); U2-type prespliceosome assembly (5)
